Organism: Bos taurus
Source: Gene Ontology annotations
Aspect: biological process
Evidence codes: IDA direct assay; IEA electronic annotation

Genes annotated directly (2):
- MIR124A-1 (microRNA mir-124a-1): involved in, IDA (acts on population of fibroblast of pulmonary artery) PMID:24122720
- MSTN (myostatin): involved in, IDA PMID:23268959

Genes annotated directly: involved in, IEA (8):
A0AAF6ZDH4 CDC73 DAB2IP F6QK68 MYC PARP10 TP53INP1 TRIM32

GO term: negative regulation of fibroblast proliferation
Any process that stops, prevents, or reduces the frequency, rate or extent of multiplication or reproduction of fibroblast cells.
Identifier: GO:0048147
Synonyms: down regulation of fibroblast proliferation; down-regulation of fibroblast proliferation; downregulation of fibroblast proliferation
Parent terms: is a negative regulation of cell population proliferation; is a regulation of fibroblast proliferation
Regulates: negatively regulates fibroblast proliferation
